Gene list: Mesothelioma
Species: Homo sapiens
Database: Harmonizome dataset CTD Gene-Disease Associations
Description: A usually malignant and aggressive neoplasm of the mesothelium which is often associated with exposure to asbestos.. A tumor derived from mesothelial tissue (peritoneum, pleura, pericardium). It appears as broad sheets of cells, with some regions containing spindle-shaped, sarcoma-like cells and other regions showing adenomatous patterns. Pleural mesotheliomas have been linked to exposure to asbestos. (Dorland, 27th ed) (Experimental Factor Ontology, EFO_0000588)
Link: http://ctdbase.org/detail.go?type=disease&acc=MESH:D008654
Set type: disease
Association: gene-disease associations by manual literature curation
Measurement: association by literature curation

Genes (318):
CDH1, FGF2, PPP1R14A, BAP1, CDKN2A, MTOR, GSN, GSTM1, NME2, EGR1, RASSF1, PUF60, DIO2, TP53, NF2, SOD2, EGFR, MUC1, PDGFA, FHIT, MSLN, GDF10, SYK, IFNG, ITLN1,
EID1, APC, ESR1, CDKN1B, MYO18B, SPP1, CAT, XRCC3, PGR, SLC6A20, XRCC1, GPC3, FGF1, PDGFC, TXNRD1, CDKN1A, CCND1, MYC, FAS, BCL2L1, TNFRSF10B, BIRC5, BCL2, BAX, DDIT3,
AKT1, RB1, MCL1, VEGFA, MAPK1, BCL2L11, BID, NFKBIA, CCND3, ATF3, H2AX, E2F1, ATF4, MAPK3, GADD45A, IL10, BIRC2, CASP9, CCNB1, MAPK14, BRCA1, JUN, PCNA, CDK1, PTGS2,
TGFB1, CDK4, RPS6, TYMS, EGF, COL1A1, CFLAR, CXCL8, MKI67, TNF, MMP9, CASP8, STAT3, NFKB1, GSK3B, XIAP, PMAIP1, KLK3, MPO, CD44, TYMP, CASP7, IL6, CASP2, CCNA2,
HSPA5, PARP1, CASP3, BBC3, CDK2, MAPK8, SAT1, TNFRSF1A, MDK, BUB1B, FADD, DIABLO, FASLG, HRAS, ERCC1, CXCL1, XBP1, ERBB2, TRIB3, MAP2K3, SP1, MDM2, TNFSF10, FLT1, IL1B,
MMP2, COL1A2, FOXO3, FDFT1, CD40LG, RELA, KLF6, RAF1, BIN1, CYCS, LDLR, PECAM1, RBM17, IGFBP4, CD55, CDC25A, COL4A2, TERT, EMP3, RPS27L, IL1A, MAP2K2, CCN2, HMOX1, DNMT1,
CYP3A4, FOS, CSF1, CDC42, BAD, PPP1R15A, CCL2, BAK1, KIF20A, F3, BECN1, TRAF1, CTSB, LCN2, TNFRSF1B, IL4, ATM, HSPA1A, STK17A, CAV1, HSPB1, C3, LMNA, DPYD, AURKA,
CCNE1, RPS6KB1, FOSL1, PTGS1, RBM14, PRKCD, PLAU, FN1, BIRC3, SLC29A1, IGFBP6, CFD, ILF3, ABCC1, CXCL3, CDC20, MAP2K1, PTK2, H4C3, NME1, IGF1, AKT2, PTEN, EIF4E, GDF15,
G6PD, CTNNB1, TFAP2A, RRM2, PPIB, COL6A2, CXCL2, VIM, CCNB2, COL4A1, IFI30, IL1RN, CEBPB, MAP2K6, EIF4EBP1, SLC7A5, ARL6IP5, AREG, PALLD, PDPK1, PKN2, CCNG2, PDLIM7, RAB8A, SLC25A12,
BCL2L2, TMSB4X, MGMT, BTG2, S100A4, VCAM1, PPL, BTG1, ACTA2, FDXR, CD59, ALDOA, PROCR, TUBB, NOLC1, UBE2C, NRP1, DFFA, HSPE1, LPAR1, SERPINE1, PTTG1, NAIP, POSTN, C1QA,
PSAP, SLC16A1, CSF2, DUSP10, SOD1, EWSR1, AXL, RUNX1, RFC3, IGFBP3, MT2A, XRCC5, ATP7A, IGFBP5, CSF1R, GPX1, PPARD, ABCB1, TTK, FHL1, GSTT1, PDGFRB, VCAN, FEN1, PIK3C2A,
NDUFB2, CDC25C, MTHFD2, MPZL1, STMN1, TIMP3, ITGB1, CDC14B, PRC1, EXT1, TOP2A, MAD2L1, TP53BP1, DYNC1H1, IFI6, TPP2, DEK, GLRX, NFKB2, GJA1, PRKDC, SOX4, DUSP6, ATG7, AVPI1,
GADD45B, CLU, EPCAM, KEAP1, TFAM, HERPUD1, TXNIP, IL4R, MED4, CIZ1, COL3A1, ALDOC, ABCC5, CD274, RRAS, BSCL2, CHEK2, INSIG1
